Organism: Canis lupus familiaris
Source: Gene Ontology annotations
Aspect: biological process
Evidence codes: IEA electronic annotation

Genes annotated directly (2):
- OGDH (oxoglutarate dehydrogenase): involved in, IEA
- UQCRQ (ubiquinol-cytochrome c reductase complex III subunit VII): involved in, IEA

Further genes annotated to more specific terms (1):
ZMIZ1

GO term: pyramidal neuron development
The progression of a pyramidal neuron from its initial formation to its mature state.
Identifier: GO:0021860
Parent terms: is a forebrain neuron development; part of pyramidal neuron differentiation
Child terms with annotated genes: pyramidal neuron migration to cerebral cortex (1)
